Organism: Homo sapiens
Source: DisGeNET, all sources
Class: Disease or Syndrome

Score 0.1 to 0.3 (4):
- COL1A1 (collagen type I alpha 1 chain)
- COL11A2 (collagen type XI alpha 2 chain)
- FBN1 (fibrillin 1)
- MATN3 (matrilin 3)

Score below 0.1, mostly text-mined (4):
- COL2A1 (collagen type II alpha 1 chain)
- ACAN (aggrecan)
- CASR (calcium sensing receptor)
- HFE (homeostatic iron regulator)

Disease: Premature osteoarthritis
UMLS: C1835121
